# nuclear type mitochondrial complex I deficiency 19

Organism: Xenopus laevis
Source: Alliance of Genome Resources disease annotations
Evidence codes: IEA electronic annotation

A nuclear type mitochondrial complex I deficiency that has material basis in homozygous or compound heterozygous mutation in the FOXRED1 gene on chromosome 11q24.2.

Associated genes (2):
- foxred1.S (FAD-dependent oxidoreductase domain containing 1 S homeolog): implicated via orthology, IEA based on FOXRED1 (Hsa)
- foxred1.L (FAD-dependent oxidoreductase domain containing 1 L homeolog): implicated via orthology, IEA based on FOXRED1 (Hsa)

Identifier: DOID:0112085
Synonyms: FOXRED1-RELATED CONDITION; FOXRED1-RELATED DISORDERS; MC1DN19
Parent terms: is a autosomal recessive disease; is a nuclear type mitochondrial complex I deficiency
